Disease: thiamine-responsive megaloblastic anemia syndrome
Species: Mus musculus
Database: Alliance of Genome Resources disease annotations
Description: A syndrome that is characterized by megaloblastic anemia, non-type I diabetes mellitus, and sensorineural deafness where the anemia and sometimes diabetes is repsonsive to high doses of thiamine, and that has material basis in homozygous mutation in the solute carrier family 19 member 2 (SLC19A2) gene on chromosome 1q24.
Identifier: DOID:0090117
Synonyms: Abboud syndrome; Rogers syndrome; SLC19A2-RELATED CONDITION; thiamine metabolism dysfunction syndrome 1; thiamine metabolism dysfunction syndrome 1 (megaloblastic anemia, diabetes mellitus, and deafness type); thiamine-responsive anaemia syndrome
Parent terms: is a autosomal recessive disease; is a thiamine deficiency disease; is a sensorineural hearing loss; is a megaloblastic anemia; is a syndrome; is a diabetes mellitus
Evidence codes: IEA electronic annotation; TAS traceable author statement

Associated genes (3):
- Slc19a3 (solute carrier family 19, member 3): implicated via orthology, IEA based on folt-2 (Cel)
- Slc19a2 (solute carrier family 19 (thiamine transporter), member 2): implicated, TAS (Slc19a2<tm1Gelb>) PMID:12393806; TAS (Slc19a2<tm1Ejn>) PMID:14567973 | implicated via orthology, IEA based on SLC19A2 (Hsa), folt-2 (Cel)
- Slc19a1 (solute carrier family 19 (folate transporter), member 1): implicated via orthology, IEA based on folt-2 (Cel)
